Organism: Homo sapiens
Source: Harmonizome dataset DisGeNET Gene-Disease Associations
Set type: disease
Association: gene-disease associations curated from genetic association studies
Measurement: genetic association by data aggregation from genome-wide association and other genetic association studies

Genes (30):
- CRP (C-reactive protein)
- DRD2 (dopamine receptor D2)
- MAOA (monoamine oxidase A)
- ALAD (aminolevulinate dehydratase)
- SEPHS1 (selenophosphate synthetase 1)
- FMR1 (fragile X messenger ribonucleoprotein 1)
- SET (SET nuclear proto-oncogene)
- OPN1SW (opsin 1, short wave sensitive)
- SLC6A3 (solute carrier family 6 member 3)
- SMS (spermine synthase)
- OXTR (oxytocin receptor)
- SLC6A4 (solute carrier family 6 member 4)
- PSAP (prosaposin)
- SLC6A2 (solute carrier family 6 member 2)
- HTR1A (5-hydroxytryptamine receptor 1A)
- GDNF (glial cell derived neurotrophic factor)
- BDNF (brain derived neurotrophic factor)
- RGS2 (regulator of G protein signaling 2)
- SLC2A9 (solute carrier family 2 member 9)
- NANS (N-acetylneuraminate synthase)
- BMAL2 (basic helix-loop-helix ARNT like 2)
- TSPAN31 (tetraspanin 31)
- TBX4 (T-box transcription factor 4)
- PDSS1 (decaprenyl diphosphate synthase subunit 1)
- MVD (mevalonate diphosphate decarboxylase)
- DYNLL2 (dynein light chain LC8-type 2)
- MANEA (mannosidase endo-alpha)
- CRHR1 (corticotropin releasing hormone receptor 1)
- TPH2 (tryptophan hydroxylase 2)
- GAD1 (glutamate decarboxylase 1)

Gene list: Phobia, Social
Link: https://www.disgenet.org/browser/0/1/0/C0031572
